MP_ABNORMAL_ESTRUS
Mus musculus, MSigDB 2026.2.Mm, Mammalian Phenotype Ontology

any anomaly or aberrant timing of the phase of the estrous cycle which begins with the ovulation of fully mature oocytes and during which the vulva remains in an extended state with an open vagina, and females are maximally receptive to male advances

Exact source: MP:0009016

Members (34):
Eef2k, Abhd2, Uchl1, Nr2f2, Gclm, Hoxa5, Cdk4, Bmi1, Lepr, Lep, Timp1, Sry, Gabbr1, Lhcgr, Foxa2, Atm, Drd2, Tnfaip3, Gpr149, Grem2, Gnrhr, Nhlh2, Fshr, Taf4b, Six6,
Cdkn1b, Rora, Tnf, Clock, Ddx20, Ptprs, Prl, Cbs, Nr2c2
